# GO0030742 gtp dependent protein binding

Organism: Homo sapiens
Source: miEAA, miRWalk GO mature

microRNAs (46):
hsa-let-7b-5p, hsa-let-7c-5p, hsa-miR-1-3p, hsa-miR-101-3p, hsa-miR-106b-5p, hsa-miR-122-5p, hsa-miR-124-3p, hsa-miR-130b-3p, hsa-miR-137-3p, hsa-miR-142-3p, hsa-miR-155-5p, hsa-miR-17-5p, hsa-miR-183-5p, hsa-miR-185-5p, hsa-miR-18a-5p, hsa-miR-192-5p, hsa-miR-194-5p, hsa-miR-195-5p, hsa-miR-19b-3p, hsa-miR-21-5p, hsa-miR-215-5p, hsa-miR-216a-5p, hsa-miR-22-3p, hsa-miR-224-5p, hsa-miR-23b-3p,
hsa-miR-26b-5p, hsa-miR-29a-3p, hsa-miR-29b-3p, hsa-miR-29c-3p, hsa-miR-30c-5p, hsa-miR-330-3p, hsa-miR-335-5p, hsa-miR-340-5p, hsa-miR-375-3p, hsa-miR-484, hsa-miR-595, hsa-miR-608, hsa-miR-615-3p, hsa-miR-652-3p, hsa-miR-760, hsa-miR-877-3p, hsa-miR-92a-3p, hsa-miR-93-3p, hsa-miR-93-5p, hsa-miR-940, hsa-miR-96-5p
